Organism: Candida tropicalis MYA-3404
Source: Gene Ontology annotations
Aspect: molecular function
Evidence codes: IEA electronic annotation

Genes annotated directly (2):
- GCN5: enables, IEA
- RTT109: enables, IEA

GO term: histone H3K56 acetyltransferase activity
Catalysis of the reaction: acetyl-CoA + histone H3 L-lysine (position 56) = CoA + histone H3 N6-acetyl-L-lysine (position 56).
Identifier: GO:0032931
Synonyms: histone acetylase activity (H3-K56 specific); histone acetyltransferase activity (H3-K56 specific); histone H3-K56 acetyltransferase activity; histone lysine N-acetyltransferase activity (H3-K56 specific)
Parent terms: is a histone H3 acetyltransferase activity
